GO term: MIT domain binding
Species: Macaca mulatta
Database: Gene Ontology annotations
Description: Binding to a MIT protein domain. The MIT domain is found in vacuolar sorting proteins, spastin (probable ATPase involved in the assembly or function of nuclear protein complexes), and a sorting nexin, which may play a role in intracellular trafficking.
Identifier: GO:0090541
Parent terms: is a protein domain specific binding
Aspect: molecular function
Evidence codes: IEA electronic annotation

Genes annotated directly (2):
- CAPN7 (calpain 7): enables, IEA
- IST1 (IST1 factor associated with ESCRT-III): enables, IEA
